Organism: Arabidopsis thaliana
Source: Gene Ontology annotations
Aspect: biological process
Evidence codes: IMP mutant phenotype

Genes annotated directly (1):
- SYN4: involved in, IMP PMID:19533160

Further genes annotated to more specific terms (5):
AT2G20635, AT5G05510, BUBR1, SCC3, SYN1

GO term: centromeric sister chromatid cohesion
The cell cycle process in which the sister chromatids of a replicated chromosome are joined along the length of the centromeric region of the chromosome.
Identifier: GO:0070601
Synonyms: sister chromatid cohesion at centromere
Parent terms: is a sister chromatid cohesion
Child terms with annotated genes: meiotic sister chromatid cohesion, centromeric (5)
